Organism: Homo sapiens
Source: Enrichr library TISSUES Curated 2025
Set type: genes or proteins expressed in a tissue or cell type
Resource: https://tissues.jensenlab.org/Search

Genes (46):
- ARL6IP5 (ARF like GTPase 6 interacting protein 5)
- IST1 (IST1 factor associated with ESCRT-III)
- PLEKHG5 (pleckstrin homology and RhoGEF domain containing G5)
- PTGS1 (prostaglandin-endoperoxide synthase 1)
- SDC4 (syndecan 4)
- MIB2 (MIB E3 ubiquitin protein ligase 2)
- UBE2Z (ubiquitin conjugating enzyme E2 Z)
- PPP2R2A (protein phosphatase 2 regulatory subunit Balpha)
- GPHRA (golgi pH regulator A)
- VOPP1 (VOPP1 WW domain binding protein)
- FLNC (filamin C)
- NDFIP1 (Nedd4 family interacting protein 1)
- SLC35B2 (solute carrier family 35 member B2)
- SDC2 (syndecan 2)
- DUT (deoxyuridine triphosphatase)
- PTP4A1 (protein tyrosine phosphatase 4A1)
- FERMT2 (FERM domain containing kindlin 2)
- CACNA1B (calcium voltage-gated channel subunit alpha1 B)
- VCAN (versican)
- TMED4 (transmembrane p24 trafficking protein 4)
- LRRC8A (leucine rich repeat containing 8 VRAC subunit A)
- CANT1 (calcium activated nucleotidase 1)
- TWF1 (twinfilin actin binding protein 1)
- SOS1 (SOS Ras/Rac guanine nucleotide exchange factor 1)
- GPC1 (glypican 1)
- LGALS1 (galectin 1)
- KDELR1 (KDEL endoplasmic reticulum protein retention receptor 1)
- ZDHHC13 (zDHHC palmitoyltransferase 13)
- GOLT1B (golgi transport 1B)
- ZNF75D (zinc finger protein 75D)
- MAP1B (microtubule associated protein 1B)
- ADAP1 (ArfGAP with dual PH domains 1)
- CC2D1A (coiled-coil and C2 domain containing 1A)
- CALD1 (caldesmon 1)
- NDFIP2 (Nedd4 family interacting protein 2)
- CCKBR (cholecystokinin B receptor)
- PSME1 (proteasome activator subunit 1)
- TIPRL (TOR signaling pathway regulator)
- UBE2V1 (ubiquitin conjugating enzyme E2 V1)
- MAVS (mitochondrial antiviral signaling protein)
- CACNA1C (calcium voltage-gated channel subunit alpha1 C)
- FAIM2 (Fas apoptotic inhibitory molecule 2)
- ZDHHC17 (zDHHC palmitoyltransferase 17)
- PTP4A3 (protein tyrosine phosphatase 4A3)
- TMEM184B (transmembrane protein 184B)
- IFNGR2 (interferon gamma receptor 2)

Gene set: LUNG FIBROBLAST
